KLF3 (KLF transcription factor 3)
Homo sapiens, ChEA3 tissue library, all tissues

Content: genes co-expressed with the factor in samples of this tissue

Co-expressed genes (300):
DPYD, RANP4, SNRK, ZNF530, ZNF440, KDM7A, KLF13, HECA, ZNF606, SLC12A6, WIPF1, NCOA4, SSH2, RIPOR2, DOCK1, ZNF804A, QRFP, MCL1, TXNIP, MARF1, CYTH1, FYB1, PTPRC, RBL2, TCP11L2,
CDC42SE1, NLRC5, RIOK3, IKZF1, TRANK1, FCHO2, SLC25A37, EPB41, SMCHD1, RASA3, DOCK8, KDM2A, RP11-153M3.1, ZNF879, RNF149, ETS1, SORL1, SMAP2, KHNYN, MXD1, MBNL1, SNRPGP9, AKNA, WDR26, ATP11B,
EVI2B, NATD1, MAP3K1, ARHGAP45, ARHGEF1, SUN2, CTSS, MARCHF8, CCDC88C, PIM1, RBM38, RASGRP2, EPB42, TMEM154, ATXN7, PIK3IP1, IL17RA, MPEG1, BTN3A1, NBEAL2, FGL2, HLA-E, CDKN1B, SLA, THEMIS2,
EHBP1L1, PLCB2, R3HDM4, DPY19L3, WNK1, TRAPPC10, RESF1, FMNL1, VILL, USP15, ARAP1, RP11-173A8.2, PICALM, FHDC1, KLF2, STK38, TLR8, SP1, TRIM10, CTB-133G6.1, P2RY13, C11orf21, RPL18P10, IFIT1B, ELF4,
GVINP1, ZNF815P, VSIR, TMC8, SESN3, FHIP2A, MYO1F, ADGRE5, ADCY7, LPIN2, TSPO2, LYN, TLR1, LRRK2, AKAP13, TAGAP, STAT5B, XK, MNDA, IGF2R, CREBBP, STAT6, CTD-2207O23.3, ARRB2, ABCA7,
CR1, TLDC2, FOXO3, SELPLG, XPO6, DOCK11, BACH1, BTN3A3, KAT6A, FECH, UTRN, ARHGAP30, LILRA1, SEC14L1, OSBP2, ARHGAP27, FOXO4, TMEM71, DDX17, STK4, NLRP1, TMEM63A, AOAH, ITM2B, CD5,
BCL2L1, DENND1C, PBX2, RASSF5, RASSF3, TREML2, CFP, IL6R, AC013264.1, ARRDC2, PIK3CD, RNF213, MAP3K3, EP300, HIPK1, ANK1, CPPED1, EMB, CSF2RB, TEP1, SAMHD1, ATM, TMBIM1, VNN2, TGOLN2,
PRKCH, FBXO7, NCF2, CLEC12A, ATG2A, RNF166, PTPRJ, PLBD1, DOCK2, CLEC7A, SMCR8, TLN1, HLA-B, TC2N, GSPT1, TNFRSF10C, LRCH4, BMP2K, KAT2B, TAL1, IRAK3, HAL, ERAP1, PLXNC1, TLR4,
YOD1, CHST15, GRK2, DGKA, TGFBR2, NIBAN1, ERMAP, SIRPB1, CFLAR, MORC3, SPTA1, MEGF9, FOSL2, TLR2, PER1, CYLD, FCGR2C, HCLS1, GPCPD1, SIRPB2, N4BP1, JUNB, DPEP2, EEIG1, ZNF473,
PARP14, HEMGN, GPSM3, UBR2, ZNF890P, FPR2, MBNL3, STXBP2, ZNF592, ADIPOR1, DCAF5, APOL6, CREBRF, CTDSP1, ADGRE3, TMC6, MED13L, EEF1A1P32, TPT1, RASSF2, LRP10, SETD1B, MOB1A, ADD3, NADK,
STK40, RNF169, YPEL2, LYST, AHNAK, NAMPT, XPO7, CTDSP2, CD6, GIMAP8, DEF6, ZAP70, NOD2, ITGAL, ZNF772, ABTB1, FLI1, GYPC, MAX, ARHGAP9, DDX60L, RIN3, CASP4, JAK1, SAMD9,
FGR, ATG16L2, IL10RA, HERC1, JAK2, JAML, FAM53B, NLRC3, SPOPL, PCF11, TRIM58, NIN, HBM, FGD3, TREM1, ARHGAP25, ZNF214, MKRN1, CRYBG1, FRAT1, PNRC1, VIPR1, BCL6, TGFB1, ARHGEF18
